acrodysostosis
Saccharomyces cerevisiae S288C, Alliance of Genome Resources disease annotations

A dysostosis that results in shortening of interphalangeal joints located in hand or located in foot along with mental deficiency.

Identifier: DOID:14669
Synonyms: acrodysplasia; Arkless-Graham syndrome; Maroteaux-Malamut syndrome; nasal hypoplasia-peripheral dysostosis-mental retardation syndrome; peripheral dysostosis; peripheral dysostosis-nasal hypoplasia-mental retardation (PNM) syndrome
Parent terms: is a intellectual disability; is a dysostosis; is a osteochondrodysplasia
Evidence codes: IEA electronic annotation

Associated genes (1):
- PDE2 (3',5'-cyclic-nucleotide phosphodiesterase PDE2): implicated via orthology, IEA based on PDE4D (Hsa)
